# positive regulation of protein secretion (GO:0050714)

Organism: Caenorhabditis elegans
Source: WormEnrichr library GO Biological Process GeneRIF
Set type: genes linked to the term through PubMed papers that mention both

Genes (24):
blmp-1, ced-3, ced-4, ced-9, daf-16, dapk-1, dre-1, dsh-2, egl-1, fpn-1.1, let-99, lgl-1, mig-5, pinn-1, pmk-3, pros-1, skn-1, sma-10, sma-6, sydn-1, tom-1, unc-13, unc-18, unc-8
